Gene list: TAS2R13 IDG GPCR ARCHS4 coexpression
Species: Homo sapiens
Database: Enrichr library ARCHS4 IDG Coexp
Set type: genes whose expression correlates most with the named gene across public RNA-seq samples
Resource: http://amp.pharm.mssm.edu/archs4

Genes (299):
KAT6A, TMEM14EP, ZNF562, TAS2R12P, KCNQ5, KRT36, SBNO1, GLULP5, RP11-1109M24.14, HERC1, ZPBP2, AMZ2P1, ZNF440, FAM151B, DMAC2, SLC5A4, ZNF644, ARHGAP19-SLIT1, LCORL, KAT6B, RP11-83M16.4, CTD-2339M3.1, DELEC1, MARCHF11, TAOK1,
PSMG3, DNAH10OS, FPGT, NBPF11, NPY4R2, KRABD5, CENPF, GPATCH2L, SLC11A2, GPR22, CXADRP3, HSF2, RP11-175G14.2, RP11-791G16.2, CCDC6, PIEZO2, MRPS21P3, PKMP3, RP11-487E1.2, INTS6L, KMT2C, GPCPD1, LRP6, COX15, VTI1BP2,
VN1R83P, HMGB1P13, NBEA, CNTNAP2, PLCXD2, RP11-157L3.11, MTNR1A, AP000769.1, LNPEP, MAGOHB, LRBA, KRT8P24, AC074141.1, CYCSP24, PHACTR2P1, INSR, MTND5P28, ATM, AGGF1, LRRC1, MDM4, ATP8A2, GDAP1, RP11-864J10.2, RP11-381O7.3,
BSDC1, UTRN, SZT2, ITCH, PLXDC2, CTD-2325K12.1, ATAD2B, AP3D1, UIMC1, CFLAR, SMCHD1, WDR17, SPATS2, ERBIN, HOXD4, IFI44L, NTRK2, AC006987.4, UBE2D4, PNPLA3, KDM6A, AIMP1P1, UBE2W, USP34, AC069257.6,
NDUFA5P2, ADGRV1, MACF1, RPL31P58, PIKFYVE, SRGAP3, DMRT3, RPL23P4, EPHA7, ERC1, NCBP1, ADAMTS10, RPS15AP6, GDNF, PCYOX1L, RPL36P2, RP11-453D16.2, NOL9, OR51K1P, WNT10B, RP11-1016B18.1, TRIM35, AC159540.14, NFIA, IRX5,
CCDC140, VN1R76P, FSD2, GNB5, GGNBP1, OR51B2, HERC2P3, PDS5A, ZNF559, NPHP3, LMO3, DAAM1, FGD6, SMG1P3, RP11-341D18.6, ANKRD10, CLEC3A, SETD2, PRMT9, GABPB1, RP11-624D20.1, FBXL4, PTAR1, PDE1C, RP11-382J24.2,
VPS13B, UNC5C, OR6E1P, GRM5, SMG1P1, INSL4, DMAP1, ALMS1P1, PPP1R12A, ZBTB37, RBM12B, CERS5, OSBPL11, SASS6, PI15, ZFR2, HMGN1P2, DDX6, PAIP1P1, ZNF518A, VPS13C, EDA2R, GNRHR, DYRK1A, BRWD1,
RP11-472B18.1, ATG7, CIR1P2, ERVFRD-1, ANK2, RPL7L1P10, MIS12, DSTNP2, UBR5, DYNAP, AC004461.4, PCNX1, SYNDIG1, BNIP2, KCNMA1, SYT1, CACNB4, GTF2H2C, LMX1A, TTC41P, SAMTOR, SLC41A3, ENO4, ZNF229, AKAP13,
KNOP1P2, INTS6, GDF5, LIMCH1, GPR4, BRWD3, FARP1, ASPM, ARFGEF3, ACBD6, TMEM25, B4GALNT2, EFHC1, CTB-50L17.14, AC144568.4, RPL9P32, OR52H2P, OR52D1, UBASH3B, CIAO2AP2, AL109923.1, BIRC6, ZNF577, AC074338.4, NCKAP5,
ARPIN, SSH1, ZGRF1, SECISBP2, KLKP1, RNF152, HOXC5, FAM227A, MED13L, SLCO1B7, SLFN12L, RP11-1070B7.1, DICER1, RP11-175P13.3, ZNF460, RP11-225N10.3, BLTP1, PAPOLA, RP11-203L2.3, POU5F1P4, VIPAS39, TRIM52, SHOC1, CR848007.2, MYCBP2,
RAB30, SSTR2, MTND6P5, TRAPPC13, DDHD1, KCNK10, UBXN2B, ZNF391, APC, FSIP2, MTND2P21, TNNI3K, SMG1, CXADR, TIGD1, NOPCHAP1, ZNF652P1, SMG1P6, HMGB3P9, AP1B1, ZNF708, FRK, FAT3, HEATR5B, YTHDC2,
BMS1, BPTF, ANKRD36B, ATXN7L2, GRAMD4P2, KRABD4, NBEAL1, RP3-497J21.1, LMO7DN, NSDHL, SH2D4B, RP11-203I2.2, RNF182, ARF1P2, RP11-801G16.2, RAB40C, ARHGAP32, GAL3ST2, SLC35A1, LRP8, RPAP2, ZNF451, VPS13D, PIK3C3
